Organism: Arabidopsis thaliana
Source: Gene Ontology annotations
Aspect: molecular function
Evidence codes: IDA direct assay

Genes annotated directly (1):
- OTLD1 (OTU-like cysteine protease family protein): enables, IDA PMID:21690391

Further genes annotated to more specific terms (7):
- HUB1
- UBC2 (ubiquiting-conjugating enzyme 2)
- AT5G58575 (SAGA-associated factor-like protein)
- UBP5 (ubiquitin-specific protease 5)
- AT3G27100 (transcription/mRNA export factor)
- HUB2
- UBC1 (ubiquitin carrier protein 1)

GO term: histone deubiquitinase activity
A deubiquitinase that cleaves ubiquitin from a histone protein to which it is conjugated.
Identifier: GO:0140934
Parent terms: is a deubiquitinase activity; is a histone modifying activity
Child terms with annotated genes: histone H2B deubiquitinase activity (6); histone H2A deubiquitinase activity (1)
